SGSM2 (small G protein signaling modulator 2)
Homo sapiens, ChEA3 tissue library, liver

Content: genes co-expressed with the factor in samples of this tissue

Co-expressed genes (300):
MINK1, SH3GLB2, RGL2, CAPS, DTX3, NPIPA1, ATN1, GIGYF1, ZNF251, STK36, NISCH, CFAP410, AHSA2P, OBSL1, MXRA8, CACNA2D3, AHDC1, SH2B1, MPRIP, ZNF316, DENND2B, RAP1GAP2, WDR6, MTA1, RECQL5,
TBC1D3B, RP4-800G7.2, TBCD, EFS, GGA1, HDAC7, IFT140, LZTS2, MAN1B1, MAPK8IP3, ZBTB4, TEPSIN, UNC13D, TGM1, TEAD3, PCGF3, FBF1, CORO6, SRGAP2, RP11-949J7.8, WDR90, ADCY6, PTOV1, RXRB, ANAPC2,
PRPF40B, UPK3BL1, BMP1, PPP1R12C, LENG8, AC138969.4, MNT, EPN2, ACIN1, TAF1C, KRT223P, ANO8, C1QTNF6, TTLL3, AP1G2, WASH2P, PLCG1, ZNF783, PABPC1L, SEMA4C, STX16, MAU2, FAM156A, FGF11, INTS3,
PXN, BEAN1, ACAP3, OR7C1, TUBGCP6, TYK2, ANXA8, SLC16A8, THBS3, PKD1P6, SPEG, MED15, NPEPL1, BNIPL, FHIP2B, ATG9B, CUEDC1, SIX5, PPP2R3B, CROCC, LZTR1, PIEZO1, TOM1L2, DOCK6, CHD3,
GRHL2, MICAL3, PACS2, SPG7, ERVV-1, CLASRP, PRR14, KAT2A, NLGN2, KCNC3, MAP3K6, BTBD2, CCDC57, GABBR1, MZF1, TSC2, OR2H2, NFATC4, JPH2, EML3, GJA5, FAM193B, FCHSD1, PABPN1, RERE,
TJAP1, IRX1, NCKAP5L, GGA3, RIPOR1, PPP1R13L, TNPO2, PBX2, COL5A1, ZNF496, CPSF1, SMPD4, PCED1A, CSNK1G2, TSPOAP1, KRT5, TNS4, IVL, CHST14, LYPD3, CERCAM, CFAP144, ZNF362, L1TD1, POFUT2,
SYNGAP1, WNT5A, ZDHHC8, SMG6, ATG4B, PKP1, GOLGA8B, OR2T10, PIGG, SLC35E2B, FAM156B, SNRNP70, TRIP10, ATF6B, ZSWIM8, CCNL2, RPL29P19, CSNK1E, AHNAK2, RP11-274B21.3, NTF4, MSH5-SAPCD1, BRF1, MFAP5, TMTC2,
GOLGA8A, ANKZF1, NEURL4, SKOR1, MAP3K10, NYNRIN, PLD2, WASH3P, TIMP3, NPIPB3, CLK2, MIB2, ARFGAP1, CASQ1, ADAMTS10, PHF2, KATNIP, ZBTB22, MYO1C, CDSN, TBC1D3L, ENGASE, CSNK1D, SIN3B, DGCR8,
POGZ, KRT6A, CAMTA2, MAST2, CTDNEP1, AKAP8L, ZNF862, ASAP3, GNB3, PHC1, CPXM2, SLC12A4, CAPN15, OSBPL7, ANXA8L1, AGAP6, KLK3, SRRM2, ARHGEF25, GOLGA6L2, KRT17P1, SLC27A6, MNMIP1, WASH6P, DSC3,
D2HGDH, L3MBTL1, IRX2-DT, AC093838.4, WDR27, GPR78, SLC12A9, PLEKHG5, ZNF514, GNL1, AFG3L1P, TMEM259, TH, ZMIZ2, TCTN2, MC1R, A2ML1, HIP1R, RTEL1-TNFRSF6B, SRRT, SUGP2, KIFC2, MAN2C1, SH3BP5L, ZNF384,
POLR2MP1, FAM90A20, EDC4, ZNF219, TAOK2, PRDM11, MYO9B, WASH7P, PLSCR5, CUL9, LTBP4, PTGES, SETD1A, CTIF, RHPN1, VTCN1, IFT172, PRX, SMCO3, SLC26A11, CYP26B1, FBXL19, AGER, ZNF276, JADE2,
PHF1, SRC, SLITRK6, CACTIN, CUL7, IRX2, ZNF337, UNK, SCX, PELP1, GOLGA2, FBRS, RP11-788A1.1, RP11-339B21.8, MAP6, FMNL2, CRAMP1, ILF3, PTK7, NTN5, ROBO3, PI4KB, WIZ, CTDSP1, ADAMTS6
